Set: dissolution
Species: Homo sapiens
Database: Harmonizome dataset GeneRIF Biological Term Annotations
Set type: biological term
Association: gene-biological term associations from literature-supported statements describing functions of genes
Measurement: association by literature curation

Genes (19):
- BLM (BLM RecQ like helicase)
- CTNNB1 (catenin beta 1)
- DYRK3 (dual specificity tyrosine phosphorylation regulated kinase 3)
- HDAC8 (histone deacetylase 8)
- ITGB3 (integrin subunit beta 3)
- MMP13 (matrix metallopeptidase 13)
- PAK1 (p21 (RAC1) activated kinase 1)
- PLG (plasminogen)
- PMEL (premelanosome protein)
- PPP6C (protein phosphatase 6 catalytic subunit)
- PRKCB (protein kinase C beta)
- PRKDC (protein kinase, DNA-activated, catalytic subunit)
- PROM1 (prominin 1)
- RABEP1 (rabaptin, RAB GTPase binding effector protein 1)
- RAC1 (Rac family small GTPase 1)
- RPA1 (replication protein A1)
- SOST (sclerostin)
- TNFAIP6 (TNF alpha induced protein 6)
- TRIO (trio Rho guanine nucleotide exchange factor)
